PFOCR Pathways 2023
Organism: Homo sapiens
Source: Enrichr
Each entry lists genes read from a pathway figure of a published paper.

PMC4626744 F4: HPGD, SLCO2A1, PLA2G4A, PTGES, PTGS2
PMC4628649 F2: TF, TRF, ID2, NFIL3, TOX, IL7R
PMC4628872 F1: MAF, KEAP1, ATG7, GCLM, ATG5
PMC4629217 F2: KLF11, PPARA, LPL, FAS, C2, APOB
PMC4629436 F3: VHL, EIF4E, HIF1A, MTOR, MDM2
PMC3741132 F1: MTRR, CBS, RFC1, MTHFR, GART, MTR, TYMS
PMC4630008 F2: SMO, PTCH1, GLI2, MTOR, GLI1
PMC4630171 F12: LEF1, CR1, LRP6, LRP5, WNT4
PMC4630209 F2: LYN, KIT, GAB2, BTK, FYN, GRB2
PMC4631757 F10: BMP4, SMAD5, TEF, SMAD1, LRP6, LRP5
PMC6434466 F7: MYD88, IK, TRAF6, LBP, CD14, TLR4
PMC5841291 F8: MMP13, CDH2, CDH1, MET, MMP9, MTOR
PMC6271345 F6: MAF, RB1, CAT, KEAP1, CUL3, SOD2
PMC7599158 F3: MMP13, DUSP6, MMP1, STAT3, MMP3, EGFR, MMP1A, MMP10
PMC4632778 F10: SMAD5, BMP2, SMAD4, SMAD1, RUNX2
PMC4632950 F3: TRDN, TNNC1, ASPH, CALR, AKAP5, MYL6B
PMC4633016 F3: LEF1, FZD1, NOTCH1, CCND1, EGFR, RBPJ
PMC4633353 F7: SRC, JUN, STAT3, AKT1, JUNB, JAK3, MTOR
PMC4633493 F1: TGFB1, SMAD3, SMAD2, SMAD4, SMURF2, STAT3, SMAD7, CCN2
PMC4633791 F1: CD40, CD4, APC, CD28, ICAM1, FOXP3
PMC4633791 F3: CD4, APC, IRF4, IL5RA, FOXP3
PMC4635001 F1: FH, FES, FASN, FAS, FBL, FLNB
PMC4637098 F2: NQO1, MAF, JUN, KEAP1, CUL3, RBX1-PS, RBX1
PMC4637163 F3: TLR2, CD86, CD163, STAT3, CDH1, MIF, MMP9
PMC4637204 F4: SMAD3, BMP2, TGFB2, STAT3, SMAD1, TGFBI, MTOR, JAK2
PMC2707780 F1: TSC2, BRAF, GRB2, GATA4, FGF1, ELK1, MTOR
PMC4637888 F4: SHH, SMO, STIL, SUFU, GLI1
PMC4638034 F3: PC, PCX, STAT3, MTHFD1, DNMT1, EGFR
PMC7990077 F5: IGF2R, PTGIS, CDKN1A, PLP2, PTEN, IGF2
PMC4638384 F2: DLG1, WBP2, MSN, ZYX, SCRIB
PMC4639861 F9: NOTCH3, ZNF750, MYB, MCIDAS, FOXJ1, SMAGP, RFX2, GRHL2
PMC4640466 F2: RHOA, RYK, ROR2, DAAM1, NLK, CDC42
PMC4641522 F4: SOCS3, APC, SLN, ARNT, IDO1, FOXO1, IDO2
PMC6543238 F1: CD86, APC, CD28, TREX1, CTLA4, CGAS
PMC4642978 F2: LOX, RBP4, SAA2, AQP5, PTX3, CP, FGA, SMAD9
PMC4643662 F3: SHH, S100A2, S100A6, S100A4, GLI1
PMC5713354 F2: SCT, AVPR2, AVP, EGFR, AQP2
PMC4644296 F3: AR, STAT3, IL6R, EGFR, JAK1
PMC4644376 F12: LATS2, LATS1, PIK3CA, TGFA, MMUT, AREG, EGFR, SAV1
PMC4644734 F1: ATG16L1, ULK1, ATG7, MTOR, ATG14
